FOXK1 (forkhead box K1)
Homo sapiens, ChEA3 tissue library, ovary

Content: genes co-expressed with the factor in samples of this tissue

Co-expressed genes (300):
PLXNA1, SH3TC1, CICP14, DNAJC5, MIB2, MYO9B, SLC12A7, OBSCN, PCNX3, D2HGDH, AHDC1, NOTCH1, NCOR2, BRD4, PKD1P1, PLXNB2, LRP3, DTX2P1, INF2, TNK2, EFEMP2, COL6A2, LRPAP1, TTYH3, CSKMT,
STAB1, TNFRSF1A, RFX1, GAK, HCFC1, CELSR1, ZSWIM4, MEGF6, MED16, CDC5L, CTC1, SETD1B, PKD1P6, INTS1, PASK, RIPOR3, WDR24, RPTOR, FGFRL1, SNED1, ARVCF, MAU2, KDM4B, TNFRSF25, ULK1,
PLXND1, WFS1, MGAT3, RAI1, ATP13A1, ABTB1, RNF44, CTBP1, ATN1, LRP1, ZSCAN25, COL6A1, ATP13A2, PARP10, LAMA5, VPS51, SLC26A1, AMDHD2, TMC5, FBXL14, UNC5B, TSC2, FCGR2A, PLXNB1, LLGL1,
KMT2B, PTPRU, DGKQ, ADGRL1, SBF1, HDAC10, FAM20C, PLEKHG5, ASPNAT, CHFR, ZNF513, NEURL4, TYMP, LFNG, DENND4B, CYBC1, PFKL, KCNT1, FBLN2, PACS2, VEGFB, ADGRA2, SCNN1D, PIGQ, RAB43,
ZNF316, SKI, SDHAP2, HDAC4, LZTR1, TBC1D22A, NPEPL1, ZNF75A, HACL2, TNFRSF14, ESCO1, MEF2D, IDUA, GAS1, PHRF1, EMC10, RHBDF1, CTD-2192J16.24, ADAM8, MAP1S, ZDHHC8, JAG2, VWF, ZBTB46, ARFRP1,
ABCA2, CTDSP1, MYO15B, TECPR1, ANKRD20A11P, PNPLA6, ZNF710, ANO9, TMEM175, LIMS2, FCGBP, EP400, SLC45A4, ADCY7, RHBDF2, RP11-1212A22.1, MAPK9, PRKD2, TMEM129, ELOA3P, ITGB4, PKN1, SPTBN2, SEMA4C, H6PD,
FAAP100, ALG12, LETM1, TBCD, ISLR, DGKA, PRDM15, VWA1, MICALL2, ABHD16B, PRR12, FOXO3B, UVSSA, NISCH, EXD3, LRP5, EHMT1, OVOL3, CC2D1A, CLDN3, KLHL26, SLC27A1, CLDN5, CROCC, GIGYF1,
AC016739.2, CRB2, NOTCH3, IL4I1, AC127070.1, PIGL, RNH1, GMPPB, SBNO2, DCAF15, RTEL1-TNFRSF6B, MRNIP, RNPEPL1, FURIN, ENGASE, LTBP3, UBAP1L, ARRDC2, ANAPC5, ARHGAP4, RAD9A, HNRNPA1L3, SNX21, WNK2, MN1,
CASKIN2, NFIX, KCNJ12, PPP1R12C, TRAPPC12, CAPN10, MC1R, RGS12, GRK2, GAS6, MOB2, TBC1D10C, DIP2A, HERC2, BTBD2, YJU2B, CH507-9B2.5, TSPAN32, TMEM8B, RXRA, ACACB, AKT1, TRIM46, RBM14-RBM4, LMTK1,
MGRN1, ZNF324, KLHL25, PML, RBM38, LCN12, PREX1, GPR68, TPPP, PCSK7, WDR90, ADRA2A, ANAPC2, FZR1, WIZ, JMJD7-PLA2G4B, TMEM201, PSD4, KMT2D, DMWD, TRRAP, AGRN, GATD3, RABEP2, CIMAP1B,
NTN3, SYTL1, CROCCP2, RENBP, SGSH, ARHGEF17, PTPN23, SRCAP, TMEM39B, DAB2IP, CSK, MAST3, TNRC18, PGGHG, TIMM29, ADAMTS10, LRFN3, IGF2, LTBP4, PITPNM1, LCNL1, RNF207, FSCN2, CEP170B, HELZ2,
HDAC5, BANP, TBC1D16, SPG7, ATP9A, ZNF618, B4GALT7, AGAP1, COMP, KLF13, NCDN, TEPSIN, DNAAF5, ARID1A, CLIP3, NOD2, ZSWIM1, ABCC10, SPEG, WDR6, MAN2B2, AP1M1, IGSF9B, ATP2A3, SLC38A10
